circulatory system process
Xenopus laevis, Gene Ontology annotations

An organ system process carried out by any of the organs or tissues of the circulatory system. The circulatory system is an organ system that moves extracellular fluids to and from tissue within a multicellular organism.

Identifier: GO:0003013
Parent terms: is a system process
Child terms with annotated genes: vascular process in circulatory system (45); blood circulation (50)
Aspect: biological process
Evidence codes: IEA electronic annotation

Genes annotated directly (2):
- svep1.L (sushi, von Willebrand factor type A, EGF and pentraxin domain containing 1 L homeolog): acts upstream of or within, IEA
- uts2r.S (urotensin 2 receptor S homeolog): acts upstream of or within, IEA

Further genes annotated to more specific terms (49):
adra1a.L, adra1a.S, adra1b.S, adra2c.L, adrb2.L, adrb2.S, agtr1.L, agtr1.S, agtr2.L, bdkrb2.L, bdkrb2.S, bmpr2.S, corin.L, corin.S, drd1.L, drd1.S, edn1.L, edn1.S, edn2.S, edn3.S, ednra.L, ednra.S, ednrb.L, ednrb.S, ednrb2.L,
ednrb2.S, gper1.S, hrh1.L, hrh1.S, htr1a.L, htr1a.S, htr1b.L, htr1b.S, htr1d.S, htr2b.L, htr7.L, htr7l.L, htr7l.S, id2.L, id2.S, p2ry2.L, p2ry2.S, uts2.L, uts2.S, uts2b.L, uts2b.S, uts2r.L, uts2rl.L, uts2rl.S
